Organism: Homo sapiens
Source: Harmonizome dataset GO Biological Process Annotations 2023
Set type: biological process
Association: gene-biological process associations from curated gene annotations
Measurement: association by literature curation

Genes (50):
- ABCB10 (ATP binding cassette subfamily B member 10)
- ACIN1 (apoptotic chromatin condensation inducer 1)
- AHSP (alpha hemoglobin stabilizing protein)
- ALAS1 (5'-aminolevulinate synthase 1)
- ALAS2 (5'-aminolevulinate synthase 2)
- ATP5IF1 (ATP synthase inhibitory factor subunit 1)
- CASP3 (caspase 3)
- CDIN1 (CDAN1 interacting nuclease 1)
- CDK5RAP3 (CDK5 regulatory subunit associated protein 3)
- CEBPG (CCAAT enhancer binding protein gamma)
- CFLAR (CASP8 and FADD like apoptosis regulator)
- DMTN (dematin actin binding protein)
- DYRK3 (dual specificity tyrosine phosphorylation regulated kinase 3)
- EPO (erythropoietin)
- FLVCR1 (FLVCR choline and heme transporter 1)
- GATA1 (GATA binding protein 1)
- HCLS1 (hematopoietic cell-specific Lyn substrate 1)
- HIPK2 (homeodomain interacting protein kinase 2)
- HSCB (HscB mitochondrial iron-sulfur cluster cochaperone)
- HSPA9 (heat shock protein family A (Hsp70) member 9)
- ID2 (inhibitor of DNA binding 2)
- IKZF1 (IKAROS family zinc finger 1)
- INHA (inhibin subunit alpha)
- INHBA (inhibin subunit beta A)
- JAK2 (Janus kinase 2)
- KIT (KIT proto-oncogene, receptor tyrosine kinase)
- KLF1 (KLF transcription factor 1)
- KMT2E (lysine methyltransferase 2E (inactive))
- LYAR (Ly1 antibody reactive)
- LYN (LYN proto-oncogene, Src family tyrosine kinase)
- MED1 (mediator complex subunit 1)
- MFHAS1 (multifunctional ROCO family signaling regulator 1)
- MPIG6B (megakaryocyte and platelet inhibitory receptor G6b)
- MYB (MYB proto-oncogene, transcription factor)
- NCKAP1L (NCK associated protein 1 like)
- PTPN2 (protein tyrosine phosphatase non-receptor type 2)
- RACGAP1 (Rac GTPase activating protein 1)
- RPS14 (ribosomal protein S14)
- RPS19 (ribosomal protein S19)
- SH2B3 (SH2B adaptor protein 3)
- SLC1A5 (solute carrier family 1 member 5)
- SLC25A38 (solute carrier family 25 member 38)
- SLC25A5 (solute carrier family 25 member 5)
- TAL1 (TAL bHLH transcription factor 1, erythroid differentiation factor)
- TGFBR3 (transforming growth factor beta receptor 3)
- TSPO2 (translocator protein 2)
- UBA5 (ubiquitin like modifier activating enzyme 5)
- UFL1 (UFM1 specific ligase 1)
- VEGFA (vascular endothelial growth factor A)
- ZFPM1 (zinc finger protein, FOG family member 1)

Gene set: erythrocyte differentiation
The process in which a myeloid precursor cell acquires specializes features of an erythrocyte. (Gene Ontology, GO_0030218)
Link: http://amigo.geneontology.org/amigo/term/GO_0030218
